microRNA set: UUGUGUC
Species: Homo sapiens
Database: miEAA, miRBase Seed family mature

microRNAs (1):
- hsa-miR-599
